# Memory B cell, Skin

Organism: Homo sapiens
Source: CellMarker 2.0
Tissue: Skin
Condition: normal

Marker genes (2):
- DSAP: experiment (PMID 31207227)
- MS4A1 (membrane spanning 4-domains A1): experiment (PMID 34061047)

Cell Ontology: CL:0000787
Papers: Clonal Expansion of Second-Hit Cells with Somatic Recombinations or C>T Transitions Form Porokeratosis in MVD or MVK Mutant Heterozygotes. The Journal of investigative dermatology 2019 (PMID 31207227) | Single-cell immunophenotyping of the skin lesion erythema migrans identifies IgM memory B cells. JCI insight 2021 (PMID 34061047)
